# PMC5817105-thnov08p0972s2.xls-SIX3 LSD1-GeneName SIX3

Organism: Homo sapiens
Source: Enrichr library Rummagene transcription factors
Set type: gene sets mined from supplementary tables of open-access papers
Resource: https://rummagene.com/

Genes (180):
GPR85 TSEN15 ALKBH3 CCM2 HTR2A ASGR1 TRHR GAD1 CT47A3 DHRS9 CT47A6 CPLX3 BOK CKLF INSL5 FAM222A GALNT16 MTF1 ACSM2A NCOA3 LRP12 CT47A4 DNAH7 ATP13A5 ZEB2
SLC9B1 SYT6 SLITRK1 DENND4A GLI1 TCEAL8 KCND2 DAO FANK1 WNT5A ANKRD33 RAB30 BHMT2 UNC80 PPP1R17 SLC9A8 CT47A11 ARL13A FCHSD2 SP7 ZSCAN4 PIGC PAX4 TREML1 BMP7
OLFM3 ZFPM2 CADPS CHN2 LY6E TADA1 ITGA4 ALG10B MOGAT1 CNGA2 WDR74 ANGPTL4 RSBN1 NPTX2 TM4SF1 CNTNAP2 CEACAM21 TBX2 JAG1 TIPE3 SDR16C5 CT47B1 POU4F3 CACNA2D4 DCLRE1B
FMN2 CFHR1 TBX1 PLPPR1 SIK2 NEFH IMPACT HYOU1 KRT82 ONECUT1 DMTF1 RNF32 DOK5 WNT1 CT47A7 CAVIN4 FOXC2 SYN1 CABP5 GLIS3 TFF1 EZR ZNF23 ADAMTS19 HTR4
CT47C1 ALG10 DNAH9 CDCA4 CREB5 SERPINA5 GAB3 CT47A5 VSX1 PRR5 AHNAK FKBP14 SPON1 COL15A1 HTR1A GJA5 NAAA KCNJ6 HDHD5 GPR155 XPR1 COX16 CT47A9 ZSCAN12 PLEKHA8
SST KRT86 ANKRD29 PLEKHA8P1 ZNF217 CYLD IL1R2 SLC25A13 MGAM PCSK2 CT47A1 FEZF2 SAP30 TMF1 CDYL2 RBP1 PRLHR CT47A12 WNT3 ELAVL2 NFASC JADE3 GPR101 SERPINA10 ABCA8
EPS15 USP8 TARS1 STEAP4 DMGDH XPOT SOX4 OR1B1 LAMB1 RPS12 ACSM2B APOH TAAR5 STAT1 CTCF CCDC196 CT47A10 CT47A2 FOXJ3 TAF1A FSCB CT47A8 CBY2 CFHR2 ETV6
SRPX2 DCSTAMP KCNC2 TPH2 TCHHL1

Study: PMC5817105
